Organism: Rattus norvegicus
Source: Reactome, Enrichment Map gene sets
Note: members projected from human orthologs

Genes (77):
- Ap2a1 (adaptor related protein complex 2 subunit alpha 1)
- Ap2a2 (adaptor related protein complex 2 subunit alpha 2)
- Ap2b1 (adaptor related protein complex 2 subunit beta 1)
- Ap2m1 (adaptor related protein complex 2 subunit mu 1)
- Ap2s1 (adaptor related protein complex 2 subunit sigma 1)
- Atf1 (activating transcription factor 1)
- Bdnf (brain-derived neurotrophic factor)
- Braf (B-Raf proto-oncogene, serine/threonine kinase)
- Chd4 (chromodomain helicase DNA binding protein 4)
- Clta (clathrin, light chain A)
- Cltc (clathrin heavy chain)
- Crk (CRK proto-oncogene, adaptor protein)
- Crkl (CRK like proto-oncogene, adaptor protein)
- Dnal4 (dynein, axonemal, light chain 4)
- Dock3 (dedicator of cyto-kinesis 3)
- Dusp3 (dual specificity phosphatase 3)
- Dusp4 (dual specificity phosphatase 4)
- Dusp6 (dual specificity phosphatase 6)
- Dusp7 (dual specificity phosphatase 7)
- Egr2 (early growth response 2)
- Frs2 (fibroblast growth factor receptor substrate 2)
- Furin (furin (paired basic amino acid cleaving enzyme))
- Fyn (FYN proto-oncogene, Src family tyrosine kinase)
- Grb2 (growth factor receptor bound protein 2)
- Hras (HRas proto-oncogene, GTPase)
- Irs1 (insulin receptor substrate 1)
- Irs2 (insulin receptor substrate 2)
- Kidins220 (kinase D-interacting substrate 220)
- Kras (KRAS proto-oncogene, GTPase)
- Map2k1 (mitogen activated protein kinase kinase 1)
- Map2k2 (mitogen activated protein kinase kinase 2)
- Mapk1 (mitogen activated protein kinase 1)
- Mapk11 (mitogen-activated protein kinase 11)
- Mapk14 (mitogen activated protein kinase 14)
- Mapk3 (mitogen activated protein kinase 3)
- Mapk7 (mitogen-activated protein kinase 7)
- Mapkapk2 (MAPK activated protein kinase 2)
- Mapkapk3 (MAPK activated protein kinase 3)
- Nab2 (Ngfi-A binding protein 2)
- Ngf (nerve growth factor)
- Nras (NRAS proto-oncogene, GTPase)
- Ntf3 (neurotrophin 3)
- Ntf4 (neurotrophin 4)
- Ntrk1 (neurotrophic receptor tyrosine kinase 1)
- Ntrk2 (neurotrophic receptor tyrosine kinase 2)
- Ntrk3 (neurotrophic receptor tyrosine kinase 3)
- Pcsk5 (proprotein convertase subtilisin/kexin type 5)
- Pcsk6 (proprotein convertase subtilisin/kexin type 6)
- Pik3ca (phosphatidylinositol-4,5-bisphosphate 3-kinase, catalytic subunit alpha)
- Pik3cb (phosphatidylinositol-4,5-bisphosphate 3-kinase, catalytic subunit beta)
- Pik3r1 (phosphoinositide-3-kinase regulatory subunit 1)
- Pik3r2 (phosphoinositide-3-kinase regulatory subunit 2)
- Plcg1 (phospholipase C, gamma 1)
- Ppp2ca (protein phosphatase 2 catalytic subunit alpha)
- Ppp2cb (protein phosphatase 2 catalytic subunit beta)
- Ppp2r1a (protein phosphatase 2 scaffold subunit A alpha)
- Ppp2r1b (protein phosphatase 2 scaffold subunit A beta)
- Ppp2r5d (protein phosphatase 2, regulatory subunit B', delta)
- Rac1 (Rac family small GTPase 1)
- Ralgds (ral guanine nucleotide dissociation stimulator)
- Rap1a (RAP1A, member of RAS oncogene family)
- Rapgef1 (Rap guanine nucleotide exchange factor 1)
- Rhoa (ras homolog family member A)
- Rps6ka1 (ribosomal protein S6 kinase A1)
- Rps6ka2 (ribosomal protein S6 kinase A2)
- Rps6ka3 (ribosomal protein S6 kinase A3)
- Rps6ka5 (ribosomal protein S6 kinase A5)
- Sgk1 (serum/glucocorticoid regulated kinase 1)
- Sh3gl2 (SH3 domain containing GRB2 like 2, endophilin A1)
- Shc1 (SHC adaptor protein 1)
- Shc2 (SHC adaptor protein 2)
- Shc3 (SHC adaptor protein 3)
- Sos1 (SOS Ras/Rac guanine nucleotide exchange factor 1)
- Src (SRC proto-oncogene, non-receptor tyrosine kinase)
- Srf (serum response factor)
- Vrk3 (VRK serine/threonine kinase 3)
- Ywhab (tyrosine 3-monooxygenase/tryptophan 5-monooxygenase activation protein, beta)

Pathway: Signaling by NTRKs
Identifier: 10184575
